# TRKB (neurotrophic receptor tyrosine kinase 2)

Organism: Homo sapiens
Source: KEA3, The Kinase Library library
Content: substrates predicted from peptide-array kinase motifs

Predicted substrates (74):
ABCC2, ACLY, AK7, ANXA2, ARHGAP35, CD22, CD300A, CD33, CDCP1, CSF2RB, DDR1, DDR2, DDX41, DHX9, DLG3, DNAJC2, DNAJC5, DOCK10, EPHA7, EPPK1, GAB1, GAB2, GAPDH, GBE1, GTF2F2,
HDAC1, HNRNPR, IFNAR1, IRS1, IRS4, ITSN1, KCNN1, KIT, LAMTOR1, LAX1, LPP, LRBA, N4BP3, NEDD9, NIPSNAP1, NOX4, NTRK1, NTRK2, NTRK3, PDGFRB, PIEZO1, PLEKHA6, PPP2R5E, PTPRA, PTPRE,
PWP2, RBM14, RGS19, RIPK1, ROS1, SEC14L2, SEC14L3, SH2D1B, SHROOM1, SIGLEC10, SLC12A4, SLC12A5, STAP2, SYNCRIP, TIGIT, TMOD3, TRIM29, TRIOBP, TRPV2, TUT7, UBAP2L, USP31, ZCCHC3, ZFYVE16
